Organism: Homo sapiens
Source: CellMarker 2.0
Tissue: Liver
Condition: normal

Marker genes (2):
- CD163 (CD163 molecule): experiment (PMID 30891779)
- MRC1 (mannose receptor C-type 1): reported as CD206; experiment (PMID 30891779)

Cell type: M2 macrophage, Liver
Cell Ontology: CL:0000890
Papers: Biomarkers of Macrophage Activation and Immune Danger Signals Predict Clinical Outcomes in Alcoholic Hepatitis. Hepatology (Baltimore, Md.) 2019 (PMID 30891779)
